Organism: Homo sapiens
Source: DisGeNET, all sources
Class: Disease or Syndrome

Score below 0.1, mostly text-mined (11):
ACE, TNF, CSF2, IL6, IL10, LAMC2, SMARCA1, SMUG1, LAT, SLC38A7, SAMMSON

Disease: Neurosarcoidosis
UMLS: C0393485
